GO term: spliceosomal complex assembly
Species: Arabidopsis thaliana
Database: Gene Ontology annotations
Description: The aggregation, arrangement and bonding together of a spliceosomal complex, a ribonucleoprotein apparatus that catalyzes nuclear mRNA splicing via transesterification reactions.
Identifier: GO:0000245
Parent terms: is a protein-RNA complex assembly; part of mRNA splicing, via spliceosome
Child terms with annotated genes: mRNA branch site recognition (5); cis assembly of pre-catalytic spliceosome (1); mRNA splice site recognition (11); U2-type prespliceosome assembly (2)
Aspect: biological process
Evidence codes: IBA biological aspect of ancestor; IEA electronic annotation; TAS traceable author statement

Genes annotated directly (5):
- RS2Z33 (arginine/serine-rich zinc knuckle-containing protein 33): acts upstream of or within, TAS PMID:12176998
- AT4G22350 (Ubiquitin C-terminal hydrolases superfamily protein): involved in, IEA; IBA
- AT4G22285 (Ubiquitin C-terminal hydrolases superfamily protein): involved in, IEA
- AT4G22410 (U4/U6.U5 tri-snRNP-associated-like protein): involved in, IEA; IBA
- AT5G64270 (splicing factor): involved in, IEA; IBA

Genes annotated directly: involved in, IBA (11):
- AT4G35500 (Protein kinase superfamily protein)
- AT3G13210 (crooked neck protein, putative / cell cycle protein)
- AT2G17530 (Protein kinase superfamily protein)
- AT5G41770 (crooked neck protein, putative / cell cycle protein)
- SRPK4 (ser/arg-rich protein kinase 4)
- AT2G33435 (RNA-binding (RRM/RBD/RNP motifs) family protein)
- AT5G45990 (crooked neck protein, putative / cell cycle protein)
- AT3G51110 (Tetratricopeptide repeat (TPR)-like superfamily protein)
- AT1G60900 (U2 snRNP auxilliary factor, large subunit, splicing factor)
- AT3G44850 (Protein kinase superfamily protein)
- ATU2AF65A (U2 snRNP auxilliary factor, large subunit, splicing factor)

Further genes annotated to more specific terms (19):
- AT5G17440 (LUC7 related protein)
- AT5G09065 (ncRNA)
- PRP39-2 (Tetratricopeptide repeat (TPR)-like superfamily protein)
- AT2G32600 (hydroxyproline-rich glycoprotein family protein)
- U6acat (ncRNA)
- U2.6 (ncRNA)
- AT3G18790 (pre-mRNA-splicing factor ISY1-like protein)
- AT2G04435 (ncRNA)
- U2B'' (U2 small nuclear ribonucleoprotein B)
- U2.4 (ncRNA)
- ELF9 (RNA binding (RRM/RBD/RNP motifs) family protein)
- AT4G07135 (ncRNA)
- U2.17 (ncRNA)
- AT5G51410 (LUC7 N terminus domain-containing protein)
- UNE6 (LUC7 related protein)
- PRP39 (Tetratricopeptide repeat (TPR)-like superfamily protein)
- RIK (RS2-interacting KH protein)
- AT3G24730 (mRNA splicing factor, thioredoxin-like U5 snRNP)
- AT4G03120 (C2H2 and C2HC zinc fingers superfamily protein)
